bounding membrane of organelle
Gallus gallus, Gene Ontology annotations

The lipid bilayer that forms the outer-most layer of an organelle.

Identifier: GO:0098588
Parent terms: is a organelle membrane
Child terms with annotated genes: Golgi membrane (398); vacuolar membrane (254); endosome membrane (346); transport vesicle membrane (129); Golgi-associated vesicle membrane (36); coated vesicle membrane (81); endocytic vesicle membrane (44); secretory granule membrane (46); rough endoplasmic reticulum membrane (17); smooth endoplasmic reticulum membrane (4); platelet dense tubular network membrane (1); microbody membrane (36); organelle outer membrane (149); sarcoplasmic reticulum membrane (20); cis-Golgi network membrane (8); endoplasmic reticulum-Golgi intermediate compartment membrane (20); ciliary membrane (46); pigment granule membrane (17); omegasome membrane (3)
Aspect: cellular component
Further genes annotated only to more specific terms: 1218
Evidence codes: IEA electronic annotation

Genes annotated directly: located in, IEA (24):
APPL2, ATP6AP1, ATP6AP1L, ATP6AP2, ATP6V0C, ATP8A1, COPG2, DHRS7B, DHRS7C, PLD6, RAB11FIP3, RAB24, RAB30, RAB44, RAB7A, RAP2A, RAP2B, SPPL2A, TECPR1, TYRP1, VAMP4, VTI1A, WNT3, WNT3A
